# PMC3526356-supp Jem.20121387 JEM 20121387 sm.pdf-27-MEIS1 MEIS1

Organism: Homo sapiens
Source: Enrichr library Rummagene transcription factors
Set type: gene sets mined from supplementary tables of open-access papers
Resource: https://rummagene.com/

Genes (48):
HEMK2, MEST, METAP2, METTL8, METTL9, MEX3B, MGAT2, MGP, MIER1, MIER3, MITF, MMAA, MMUT, MOB4, MOCS2, MPEG1, MPHOSPH9, MPP7, MRC1, MRGPRX2, MRGPRX3, MRPL18, MRPS10, MRPS14, MRPS27,
MS4A3, MS4A7, MSL3, MSX2, MTMR6, MYB, MYBL1, MYH15, MYLK, MYLK3, MYO10, MYO1B, MYO1D, MYO5B, MYOZ2, MYPN, N4BP1, NAMPT, NAPEPLD, NARS1, NAV3, NDP, PALS1

Study: PMC3526356
